Organism: Homo sapiens
Source: GeneSigDB
Tissue: Breast
Study organism: Human
Platform: Affymetrix array (custom)
Source paper: PMID 20103679, Table3-11

Genes (5):
- CDH1 (cadherin 1)
- EGFR (epidermal growth factor receptor)
- IGFBP2 (insulin like growth factor binding protein 2)
- MUC1 (mucin 1, cell surface associated)
- STC2 (stanniocalcin 2)

Signature: Breast_Wood10_5genes_TamoxifenAgonistPattern
Table 3. Treatment effects on relative expression (fold-change versus control) of selected estrogen-induced genes on microarray analysis (Tamoxifen agonist pattern)
